# hsa-miR-214-5p

Organism: Homo sapiens
Source: ENCORI (starBase), predicted sites supported by Argonaute CLIP-seq

Targets (491):
AC009879.3, AC021087.5, AC069544.1, ACIN1, ACOX1, ADA2, ADAM10, ADGRG6, ADNP, AFAP1, AFF1, AGO1, AGO2, AGO4, AIMP2, AL139300.1, AL358472.7, AL365205.1, AL391628.1, ALG12, AMER2, ANGEL2, ANKRD52, ANKS1A, AP3D1,
APAF1, ARCN1, ARHGDIA, ARL10, ARL6IP1, ARMC8, ARPC4-TTLL3, ART3, ASF1B, ASH1L, ATG13, ATG16L1, ATL3, ATP11A, ATP2A2, ATPAF1, BBS4, BCOR, BEND3, BEND6, BHLHE41, BID, BLOC1S5-TXNDC5, BLOC1S6, BRD1,
BRD9, BTG1, BZW1, C2CD5, CARD8, CARNMT1, CBFB, CBL, CBX5, CCAR1, CCDC50, CCDC71L, CCDC88C, CCL22, CCND1, CCNL1, CCP110, CD109, CD274, CD83, CDC50A, CDH13, CDK19, CDK6, CENPO,
CERS6, CES2, CFL2, CHAF1B, CHL1, CHRAC1, CIC, CIITA, CIZ1, CLCC1, CLDN7, CLEC16A, CLIC4, CLINT1, CLN8, CLOCK, CLTC, CNEP1R1, CNNM1, CNTF, COA5, COL18A1, COMMD7, COPS2, COQ8A,
COX15, COX7A2L, CPSF2, CREB3L3, CREBL2, CREBRF, CRIM1, CTSB, CYB561, DAPK1, DCAF12, DDAH1, DDI2, DDX18, DDX5, DDX56, DESI1, DLG5, DLST, DMPK, DMXL1, DPAGT1, DPYSL3, DPYSL5, E2F2,
ECHDC3, EDEM1, EDNRA, EFNA1, EIF1AY, EIF2AK2, ENPP4, EPB41, ERG28, ERRFI1, ESYT1, EZH1, FAM168A, FAM168B, FAM169A, FAM20B, FAM222B, FAM234B, FAS, FBXO7, FEM1A, FEM1C, FGFRL1, FMNL3, FNBP1,
FZD2, GAB2, GABPB2, GABRB3, GATD1, GCNT4, GGA2, GGA3, GINS1, GJA1, GLG1, GLYATL1, GMPPB, GNAL, GNG7, GNS, GOLGB1, GP2, GPATCH11, GPI, GPR173, GPSM1, GRPEL1, HAUS3, HAUS6,
HECW2, HIP1R, HMG20A, HNRNPA0, HNRNPAB, HNRNPF, HNRNPUL1, HOMER1, HOOK1, HSPA13, HSPA4, HSPA4L, HYCC1, IGF1R, ILF3, INPP5B, IQGAP1, IRGQ, JAG1, JOSD1, JRKL, KATNAL1, KCNA2, KCNC4, KCTD2,
KCTD7, KDM2A, KDM3A, KDM3B, KIAA0513, KIAA1217, KIAA1671, KIF18B, KIF1B, KIFBP, KIFC2, KLC1, KLF12, KLF6, KMT2C, L1CAM, LACC1, LARP1, LHFPL2, LIMD1, LMNB2, LONP2, LONRF1, LONRF2, LRP1,
LRPAP1, LSM11, LTAP1, LUC7L3, MAP2K1, MAP7D3, MAPK1, MAPKAP1, MARVELD1, MAT2A, MBNL1, MCM4, MDM2, MDM4, MEAF6, MECP2, MED17, MED22, MEF2A, MEN1, MET, METTL2B, MFSD6, MGST1, MIER1,
MKLN1, MKNK2, MLF2, MMAB, MRPS25, MRPS27, MTMR1, MTR, MXI1, NAA25, NBR1, NCOA2, NDUFV1, NEBL, NELL2, NFAT5, NFATC2, NFE2L1, NHP2, NISCH, NKAPD1, NLK, NOL9, NR1D2, NT5DC2,
NUCKS1, NUDCD1, NUP155, NUP50, NUP58, NXF1, ONECUT3, PARP14, PBRM1, PBX1, PCDH1, PCDH11X, PDCD6, PDE3B, PDGFRA, PEAR1, PERP, PEX26, PHACTR2, PHF13, PHF20, PIEZO1, PITPNA, PKP4, PLAGL2,
PLXNA1, PLXNB2, PNRC2, PODXL, POLD3, POLR1A, POU2F1, PPFIBP1, PPP1R12C, PPP1R3B, PPTC7, PRDM2, PREP, PRKAA2, PRKAR2B, PRKD3, PRP4K, PRPF39, PRPF8, PRRG1, PRRG4, PSD3, PSENEN, PSMD7, PSMG4,
PTBP3, PTTG1IP, PUM2, QSOX2, RAB14, RAB22A, RAB35, RABGAP1, RBFOX2, RBL1, RBM18, RBM33, REEP5, RHBDD1, RHOBTB1, RNF115, ROCK1, RPL14, RPL15, RPS21, RPS6KC1, RRP15, RTL6, SAPCD2, SCAMP3,
SCARA3, SCN2A, SCN9A, SELENOI, SEMA4C, SEPHS1, SERINC3, SERPINE1, SGPL1, SGPP1, SH3PXD2A, SHPRH, SIDT1, SKIL, SLC16A2, SLC1A2, SLC1A3, SLC22A3, SLC25A5, SLC2A1, SLC35A3, SLC39A1, SLC43A1, SLC44A1, SLC66A1,
SLC6A15, SMAD4, SMOC1, SMYD5, SNAP23, SNED1, SNX27, SOWAHC, SOX4, SPEN, SPPL3, SPTLC2, SREBF1, SREK1IP1, SRF, SRGAP1, SRRM2, SSBP3, SSR1, SSU72, ST13, ST18, ST3GAL1, STK35, STRN,
STX1A, SUFU, SUMO3, SUZ12, SYAP1, SYNCRIP, SYNGR1, TAB2, TAF8, TAOK2, TARS2, TCAF1, TCEANC2, TGFBR3, THOC7, TICAM2, TIMMDC1, TLE4, TMED3, TMED4, TMED5, TMED7-TICAM2, TMEM143, TMEM170B, TMEM179B,
TMEM184B, TMEM268, TMTC1, TMX4, TNKS, TNRC6B, TNRC6C, TNS1, TOMM6, TRIB1, TRIM14, TRIM44, TRIM71, TRIP11, TSPAN14, TSPAN6, TTLL3, TUBA1C, TXNDC5, TXNRD2, UBE2A, UBE2G2, UBQLN1, UBXN2A, UBXN7,
URI1, USP22, USP24, VAMP3, VASH1, VCF1, VEZF1, VPS53, VTI1B, VXN, WAC, WASL, WBP1L, WDFY1, WDR90, WIPF2, WWC1, XIAP, XRCC2, XRCC3, YEATS4, YIPF6, ZBTB34, ZBTB40, ZFAND5,
ZFHX2, ZFYVE27, ZMYM3, ZNF148, ZNF207, ZNF250, ZNF451, ZNF592, ZNF629, ZNF655, ZNF704, ZNF766, ZNF770, ZNF865, ZSWIM6, ZYG11B
